Relations of Homo sapiens SLC16A2 in curated interaction databases, through Pathway Commons

SLC16A2 interacts with ADIPOQ (BioGRID) [PMID 32296183]; ANKRD46 (BioGRID) [PMID 32296183]; APOL3 (BioGRID) [PMID 32296183]; BTN2A2 (BioGRID) [PMID 32296183]; C3orf52 (BioGRID) [PMID 32296183]; CCL2 (BioGRID) [PMID 32296183]; CD9 (IntAct) [PMID 26686862]; CNIH3 (BioGRID) [PMID 32296183]; COL4A5 (BioGRID) [PMID 32296183]; CXCL16 (BioGRID) [PMID 32296183]; CYB5B (BioGRID) [PMID 32296183]; DLK1 (BioGRID) [PMID 26186194]; EFNA5 (BioGRID) [PMID 32296183]; FAM234A (BioGRID) [PMID 35271311]; FAM3C (BioGRID) [PMID 32296183]; GRAMD1C (BioGRID) [PMID 33961781]; JAGN1 (BioGRID) [PMID 32296183]; LAT (BioGRID) [PMID 32296183]; LEPROTL1 (BioGRID) [PMID 32296183]; LHFPL5 (BioGRID) [PMID 32296183]; LPAR3 (BioGRID) [PMID 32296183]; MFSD6 (BioGRID) [PMID 32296183]; MS4A13 (BioGRID) [PMID 32296183]; NT5E (IntAct/BioGRID) [PMID 26186194, 28514442, 33961781]; PLP1 (BioGRID) [PMID 32296183].
SLC16A2 interacts with PNLIPRP1 (BioGRID) [PMID 32296183]; PTH1R (BioGRID) [PMID 26186194]; QNG1 (BioGRID) [PMID 33961781]; SERPINA7 (HPRD) [PMID 12871948]; SLC30A2 (BioGRID) [PMID 32296183]; SLC38A7 (BioGRID) [PMID 32296183]; SLC39A13 (BioGRID) [PMID 32296183]; SLC39A9 (BioGRID) [PMID 32296183]; SMCO4 (BioGRID) [PMID 32296183]; SYNGR1 (BioGRID) [PMID 32296183]; TEX29 (IntAct/BioGRID) [PMID 26186194, 28514442, 33961781]; THRA (HPRD) [PMID 12871948]; TMEM254 (BioGRID) [PMID 32296183]; TMEM60 (BioGRID) [PMID 32296183]; TOMM6 (BioGRID) [PMID 32296183]; TRARG1 (BioGRID) [PMID 32296183]; TSPO2 (BioGRID) [PMID 32296183]; UNC93B1 (BioGRID) [PMID 32296183]; UPK1B (BioGRID) [PMID 32296183]; VAMP3 (BioGRID) [PMID 32296183]; VEGFA (BioGRID) [PMID 32296183].